DRD1 (Homo sapiens): relations recorded in curated interaction databases

DRD1 interacts with ADA (BioGRID/HPRD) [PMID 12150791]; ADORA1 (IntAct/BioGRID/HPRD) [PMID 10890919]; CALY (BIND/HPRD) [PMID 10698743, 11583808]; CAV2 (HPRD) [PMID 15569306]; COPG1 (BioGRID/HPRD) [PMID 11893085]; COPG2 (BioGRID/HPRD) [PMID 11893085]; CRHR2 (IntAct) [PMID 31969820]; DLG4 (BioGRID) [PMID 23041629]; DNAJC14 (BioGRID/HPRD) [PMID 11331877]; DRD3 (BioGRID) [PMID 18424554]; EPB41L2 (HPRD) [PMID 12181426]; FLNA (HPRD) [PMID 10692483]; GHSR (IntAct/BioGRID) [PMID 27129257]; GRIN1 (HPRD) [PMID 12408866]; HRH3 (BioGRID) [PMID 19413572]; KAT5 (IntAct) [PMID 32814053]; LMO3 (IntAct) [PMID 32814053]; PDCD6IP (BioGRID) [PMID 18380665]; PRKACA (BioGRID) [PMID 7609904]; PRKCA (IntAct) [PMID 32814053]; RANBP10 (BioGRID) [PMID 20395553]; RANBP9 (BioGRID) [PMID 20395553]; SETDB1 (IntAct) [PMID 32814053]; VPS35 (BioGRID) [PMID 27460146]; YWHAG (IntAct) [PMID 32814053].